# regulation of muscle system process

Organism: Homo sapiens
Source: Harmonizome dataset GO Biological Process Annotations 2025
Set type: biological process
Association: gene-biological process associations from curated gene annotations
Measurement: association by literature curation

Any process that modulates the frequency, rate or extent of a muscle system process, a multicellular organismal process carried out by any of the organs or tissues in a muscle system. (Gene Ontology, GO_0090257)

Genes (11):
ATP1A2, DMD, KCNA1, MYL5, MYL9, PPP1R12B, SLN, SRI, TNNC2, TNNI3, TPM1

Link: http://amigo.geneontology.org/amigo/term/GO:0090257
